Organism: Caenorhabditis elegans
Source: Alliance of Genome Resources disease annotations
Evidence codes: IEA electronic annotation

Associated genes (6):
- lmbr-1 (LIMR family protein R05D3.2): implicated via orthology, IEA based on LMBR1 (Hsa)
- wrt-1 (Warthog protein 1 N-product): implicated via orthology, IEA based on SHH (Hsa)
- wrt-4 (Warthog protein 4 N-product): implicated via orthology, IEA based on SHH (Hsa)
- wrt-6 (Warthog protein 6 N-product): implicated via orthology, IEA based on SHH (Hsa)
- wrt-7 (Warthog protein 1): implicated via orthology, IEA based on SHH (Hsa)
- wrt-8 (Warthog protein 8 N-product): implicated via orthology, IEA based on SHH (Hsa)

Disease: syndactyly type 4
A syndactyly characterized by complete bilateral syndactyly involving all digits 1 to 5 that has material basis in heterozygous mutation of a SHH regulatory element in intron 5 of the LMBR1 gene on chromosome 7q36.3.
Identifier: DOID:0111818
Synonyms: Haas type polysyndactyly; Haas type syndactyly; SD4; SDTY4; syndactyly type IV
Parent terms: is a autosomal dominant disease; is a syndactyly; is a polydactyly
